Organism: Rattus norvegicus
Source: Gene Ontology annotations
Aspect: biological process
Evidence codes: IBA biological aspect of ancestor; IEA electronic annotation; ISO sequence orthology; ISS sequence or structural similarity

Genes annotated directly (2):
- Atp2c1 (ATPase secretory pathway Ca2+ transporting 1): involved in, ISS; ISO
- Tmem165 (transmembrane protein 165): involved in, ISS; IBA; IEA; ISO

GO term: Golgi calcium ion transport
The directed movement of calcium ions (Ca2+) into, out of or within the Golgi apparatus.
Identifier: GO:0032472
Synonyms: Golgi calcium transport
Parent terms: is a calcium ion transport
